# snai-1 (C2H2-type domain-containing protein)

Organism: Caenorhabditis elegans
Source: GTRD 18.06
Method: at least one ChIP-seq meta-cluster of the factor in the promoter, -1000 to +100 bp from the transcription start site

Bound genes (16):
T03F7.8, ZK265.10, F32E10.10, ZK994.7, ZK994.t2, mrps-28, C04A11.t1, spcs-3, T02E1.9, T06C12.16, Y43F8C.22, C04G6.12, K12H4.5, W03C9.9, T03F7.14, sre-23
